# magnesium ion transmembrane transport

Organism: Aspergillus nidulans FGSC A4
Source: Gene Ontology annotations
Aspect: biological process
Evidence codes: IEA electronic annotation

The directed movement of magnesium ion across a membrane.

Genes annotated directly: involved in, IEA (8):
ANIA_00042, ANIA_00924, ANIA_02218, ANIA_03231, ANIA_05856, ANIA_06299, ANIA_06940, ANIA_11138

Further genes annotated to more specific terms (3):
- ANIA_06690 (putative mitochondrial carrier protein)
- ANIA_07826 (CorA family magnesium transporter)
- ANIA_11107 (CorA family magnesium transporter)

Identifier: GO:1903830
Parent terms: is a magnesium ion transport; is a monoatomic cation transmembrane transport
Child terms with annotated genes: mitochondrial magnesium ion transmembrane transport (3)
